Organism: Schizosaccharomyces pombe
Source: Gene Ontology annotations
Aspect: biological process
Evidence codes: EXP inferred from experiment; IMP mutant phenotype

Genes annotated directly (14):
- bub1 (protein kinase Bub1): involved in, IMP PMID:11331883; IMP PMID:19965387; IMP PMID:28497540
- hta1 (histone H2A alpha): involved in, IMP PMID:19965387
- hta2 (histone H2A beta): involved in, IMP PMID:19965387
- moa1 (meikin): involved in, EXP PMID:16325576; IMP PMID:28497540; EXP PMID:33888556; IMP PMID:38448160
- mph1 (dual-specificity protein kinase Mph1): involved in, IMP PMID:28497540
- paa1 (serine/threonine protein phosphatase PP2A scaffold subunit Paa1): involved in, IMP (happens during meiotic anaphase I) PMID:16541024; EXP PMID:16541025
- par1 (serine/threonine protein phosphatase PP2A regulatory subunit B-56 Par1): involved in, IMP (happens during meiotic anaphase I) PMID:16541024; IMP PMID:16541025; EXP PMID:33888556
- plo1 (Polo kinase Plo1): involved in, IMP PMID:25533956; IMP PMID:28497540; EXP PMID:33888556
- ppa2 (serine/threonine protein phosphatase PP2A catalytic subunit Ppa2): involved in, IMP (happens during meiotic anaphase I) PMID:16541024; EXP PMID:33888556
- rec8 (meiotic cohesin complex kleisin subunit Rec8): involved in, IMP PMID:10440376; IMP (happens during meiosis I cell cycle phase) PMID:12748297; EXP PMID:20383139
- sgo1 (shugoshin Sgo1): involved in, EXP PMID:14730319; IMP PMID:14972679; IMP (happens during meiotic anaphase I) PMID:16541024; IMP PMID:16541025; 1 more
- sgo2 (shugoshin Sgo2): involved in, IMP PMID:19965387
- spc7 (outer kinetochore KNL network protein, KNL-1 family member, blinkin, Spc7): involved in, IMP PMID:28497540
- swi6 (heterochromatin (HP1) family chromodomain protein Swi6): involved in, EXP PMID:18716626

GO term: meiotic centromeric cohesion protection in anaphase I
The process in which the association between sister chromatids of a replicated chromosome centromeric region is maintained during homologous chromosome segregation at meiotic anaphase I after cohesin is cleaved by separase along the arm regions.
Identifier: GO:1990813
Synonyms: anaphase cohesion protection; protection of centromeric cohesion during meiotic anaphase I
Parent terms: is a maintenance of meiotic sister chromatid cohesion, centromeric; is a meiotic cell cycle process; part of homologous chromosome segregation
